Organism: Bos taurus
Source: Gene Ontology annotations
Aspect: biological process
Evidence codes: IBA biological aspect of ancestor

Genes annotated directly (1):
- ACTC1 (actin alpha cardiac muscle 1): involved in, IBA

Further genes annotated to more specific terms (1):
MYH7

GO term: actin-myosin filament sliding
The sliding movement of actin thin filaments and myosin thick filaments past each other.
Identifier: GO:0033275
Parent terms: is a actin-mediated cell contraction
Child terms with annotated genes: muscle filament sliding (1)
